Oral Cleft
Homo sapiens, Enrichr library GeDiPNet 2023

Set type: genes associated with a disease
Resource: http://gedipnet.bicnirrh.res.in/

Genes (62):
- ABCA4 (ATP binding cassette subfamily A member 4)
- ACTB (actin beta)
- AHI1 (Abelson helper integration site 1)
- ARL13B (ARF like GTPase 13B)
- ARL3 (ARF like GTPase 3)
- ARL6IP6 (ARF like GTPase 6 interacting protein 6)
- ARMC9 (armadillo repeat containing 9)
- B9D1 (B9 domain containing 1)
- BCOR (BCL6 corepressor)
- BMP4 (bone morphogenetic protein 4)
- CC2D2A (coiled-coil and C2 domain containing 2A)
- CCDC26 (CCDC26 long non-coding RNA)
- CEP104 (centrosomal protein 104)
- CEP120 (centrosomal protein 120)
- CEP41 (centrosomal protein 41)
- COLEC10 (collectin subfamily member 10)
- COLEC11 (collectin subfamily member 11)
- CPLANE1 (ciliogenesis and planar polarity effector complex subunit 1)
- CSPP1 (centrosome and spindle pole associated protein 1)
- DDX3X (DEAD-box helicase 3 X-linked)
- EFNB1 (ephrin B1)
- EMG1 (EMG1 N1-specific pseudouridine methyltransferase)
- FUZ (fuzzy planar cell polarity protein)
- GOSR2 (golgi SNAP receptor complex member 2)
- HESX1 (HESX homeobox 1)
- HYLS1 (HYLS1 centriolar and ciliogenesis associated)
- IKBKG (inhibitor of nuclear factor kappa B kinase regulatory subunit gamma)
- INPP5E (inositol polyphosphate-5-phosphatase E)
- KATNIP (katanin interacting protein)
- KIAA0586 (KIAA0586)
- LHX3 (LIM homeobox 3)
- LHX4 (LIM homeobox 4)
- MASP1 (MBL associated serine protease 1)
- MEIS2 (Meis homeobox 2)
- MKS1 (MKS transition zone complex subunit 1)
- NAA10 (N-alpha-acetyltransferase 10, NatA catalytic subunit)
- NRG1 (neuregulin 1)
- NTN1 (netrin 1)
- NXN (nucleoredoxin)
- PAX3 (paired box 3)
- PAX7 (paired box 7)
- PHF6 (PHD finger protein 6)
- PIBF1 (progesterone immunomodulatory binding factor 1)
- POU1F1 (POU class 1 homeobox 1)
- PROP1 (PROP paired-like homeobox 1)
- PTCH1 (patched 1)
- ROR2 (ROR family WNT receptor 2)
- RPGRIP1L (RPGRIP1 like)
- RSPO2 (R-spondin 2)
- SHTN1 (shootin 1)
- SPECC1L (sperm antigen with calponin homology and coiled-coil domains 1 like)
- SRCAP (Snf2 related CREBBP activator protein)
- TCTN1 (tectonic family member 1)
- TCTN2 (tectonic family member 2)
- TGFBR1 (transforming growth factor beta receptor 1)
- TGFBR2 (transforming growth factor beta receptor 2)
- TMEM237 (transmembrane protein 237)
- TMEM67 (transmembrane protein 67)
- TP63 (tumor protein p63)
- VANGL1 (VANGL planar cell polarity protein 1)
- WNT3 (Wnt family member 3)
- WNT4 (Wnt family member 4)
